# cyclin A2-CDK1 complex

Organism: Homo sapiens
Source: Gene Ontology annotations
Aspect: cellular component
Evidence codes: IEA electronic annotation; NAS non-traceable author statement

A protein complex consisting of cyclin A2 and cyclin-dependent kinase 1 (CDK1). Cyclins are characterized by periodicity in protein abundance throughout the cell cycle. Cyclin-dependent kinases represent a family of serine/threonine protein kinases that become active upon binding to a cyclin regulatory partner.

Genes annotated directly (2):
- CCNA2 (cyclin A2): part of, NAS PMID:1312467; IEA
- CDK1 (cyclin dependent kinase 1): part of, NAS PMID:1312467; IEA

Identifier: GO:0097122
Parent terms: is a cyclin-dependent protein kinase holoenzyme complex
